Set: PMC8325265-12967 2021 3001 MOESM3 ESM.xlsx-Mutation Frequencies In TTN-Unnamed 0 TTN
Species: Homo sapiens
Database: Enrichr library Rummagene kinases
Study: PMC8325265
Set type: gene sets mined from supplementary tables of open-access papers
Resource: https://rummagene.com/

Genes (20):
YTHDF2, EIF3A, ALKBH5, YTHDF1, IGF2BP1, ZC3H13, FTO, IGF2BP3, HNRNPA2B1, RBMX, METTL3, YTHDC1, WTAP, IGF2BP2, RBM15, RBM15B, METTL14, YTHDC2, YTHDF3, VIRMA
